Organism: Homo sapiens
Source: DGIdb

Targets (7):
- GRIN3B (glutamate ionotropic receptor NMDA type subunit 3B): inhibitor; ChEMBL
- GRIN2D (glutamate ionotropic receptor NMDA type subunit 2D): inhibitor; ChEMBL
- GRIN1 (glutamate ionotropic receptor NMDA type subunit 1): inhibitor; ChEMBL
- GRIN3A (glutamate ionotropic receptor NMDA type subunit 3A): inhibitor; ChEMBL
- GRIN2A (glutamate ionotropic receptor NMDA type subunit 2A): inhibitor; ChEMBL
- GRIN2B (glutamate ionotropic receptor NMDA type subunit 2B): inhibitor; ChEMBL
- GRIN2C (glutamate ionotropic receptor NMDA type subunit 2C): inhibitor; ChEMBL

Compound: DELUCEMINE
